Organism: Caenorhabditis elegans
Source: Gene Ontology annotations
Aspect: biological process
Evidence codes: IDA direct assay; IMP mutant phenotype

Genes annotated directly (11):
- hcp-4 (HoloCentric chromosome binding Protein): involved in, IMP PMID:11402064
- him-10 (Kinetochore protein Nuf2 homolog): involved in, IMP PMID:11402066; IDA PMID:17129783
- knl-3 (Kinetochore NuLl): involved in, IDA PMID:17129783
- kbp-1 (KNL (kinetochore null) Binding Protein): involved in, IDA PMID:17129783
- kbp-4 (KNL (kinetochore null) Binding Protein): involved in, IDA PMID:17129783
- knl-1 (Outer kinetochore KNL1 complex subunit knl-1): involved in, IDA PMID:17129783
- spdl-1 (Spindly-like protein spdl-1): involved in, IMP PMID:18936247
- ndc-80 (Kinetochore protein ndc-80): involved in, IDA PMID:17129783
- kbp-3 (Kinetochore-binding protein 3): involved in, IDA PMID:17129783
- kbp-2 (Mediator of RNA polymerase II transcription subunit 21): involved in, IDA PMID:17129783
- mis-12 (uncharacterized protein): involved in, IDA PMID:17129783

Complexes and other annotated entities (3):
- Knl-1/Mis12/MIND complex: involved in, IDA PMID:17129783
- Ndc80 complex: involved in, IDA PMID:17129783
- Kinetochore Mis12 complex: involved in, IDA PMID:17129783

Further genes annotated to more specific terms (7):
- bub-1 (Mitotic checkpoint serine/threonine-protein kinase bub-1)
- cls-2 (Protein CLASP-2;TOG domain-containing protein)
- hcp-1 (HoloCentric chromosome binding Protein)
- hcp-2 (HoloCentric chromosome binding Protein)
- hcp-6 (Condensin-2 complex subunit hcp-6)
- rmd-1 (Regulator of microtubule dynamics protein 1)
- ska-1 (SKA complex subunit 1)

GO term: attachment of spindle microtubules to kinetochore
The process in which spindle microtubules become physically associated with the proteins making up the kinetochore complex.
Identifier: GO:0008608
Synonyms: attachment of spindle microtubules to chromosome; kinetochore-microtubule attachment; microtubule anchoring at kinetochore; spindle chromosome attachment; spindle kinetochore attachment
Parent terms: is a cell cycle process; part of metaphase chromosome alignment
Child terms with annotated genes: sister chromatid biorientation (2); attachment of mitotic spindle microtubules to kinetochore (6); attachment of meiotic spindle microtubules to kinetochore (4)
